histone ubiquitination (GO:0016574)
Homo sapiens, miEAA, GO Annotations indirect mature

microRNAs (198):
hsa-let-7a-5p, hsa-let-7b-5p, hsa-let-7c-5p, hsa-miR-1-3p, hsa-miR-101-3p, hsa-miR-103a-3p, hsa-miR-106b-5p, hsa-miR-107, hsa-miR-10a-5p, hsa-miR-10b-5p, hsa-miR-1226-3p, hsa-miR-1228-3p, hsa-miR-1229-3p, hsa-miR-124-3p, hsa-miR-1251-3p, hsa-miR-125b-5p, hsa-miR-1273h-5p, hsa-miR-1275, hsa-miR-1277-5p, hsa-miR-128-3p, hsa-miR-1296-3p, hsa-miR-1303, hsa-miR-144-3p, hsa-miR-146a-5p, hsa-miR-146b-5p,
hsa-miR-149-3p, hsa-miR-149-5p, hsa-miR-17-5p, hsa-miR-181a-5p, hsa-miR-181b-5p, hsa-miR-1825, hsa-miR-1827, hsa-miR-186-5p, hsa-miR-190a-3p, hsa-miR-191-5p, hsa-miR-193b-3p, hsa-miR-196a-5p, hsa-miR-19a-3p, hsa-miR-19b-3p, hsa-miR-20a-5p, hsa-miR-20b-3p, hsa-miR-21-5p, hsa-miR-2114-5p, hsa-miR-214-5p, hsa-miR-221-3p, hsa-miR-222-3p, hsa-miR-224-3p, hsa-miR-2392, hsa-miR-2681-5p, hsa-miR-26a-5p,
hsa-miR-29a-3p, hsa-miR-29c-3p, hsa-miR-302c-3p, hsa-miR-30b-3p, hsa-miR-30c-1-3p, hsa-miR-30c-2-3p, hsa-miR-3122, hsa-miR-3137, hsa-miR-3174, hsa-miR-3190-5p, hsa-miR-3192-5p, hsa-miR-320a-3p, hsa-miR-324-3p, hsa-miR-34a-5p, hsa-miR-361-5p, hsa-miR-3613-3p, hsa-miR-3646, hsa-miR-3664-3p, hsa-miR-3672, hsa-miR-3679-3p, hsa-miR-3689a-3p, hsa-miR-3689b-3p, hsa-miR-3689c, hsa-miR-376a-3p, hsa-miR-376a-5p,
hsa-miR-376b-3p, hsa-miR-377-3p, hsa-miR-3913-5p, hsa-miR-3926, hsa-miR-3942-5p, hsa-miR-410-3p, hsa-miR-424-3p, hsa-miR-4267, hsa-miR-4268, hsa-miR-4269, hsa-miR-4433a-3p, hsa-miR-4438, hsa-miR-4446-5p, hsa-miR-4470, hsa-miR-4504, hsa-miR-450a-1-3p, hsa-miR-4524a-3p, hsa-miR-4525, hsa-miR-4665-5p, hsa-miR-4666a-5p, hsa-miR-4694-3p, hsa-miR-4695-5p, hsa-miR-4703-5p, hsa-miR-4715-3p, hsa-miR-4722-3p,
hsa-miR-4723-5p, hsa-miR-4726-3p, hsa-miR-4727-3p, hsa-miR-4728-5p, hsa-miR-4740-3p, hsa-miR-4751, hsa-miR-4760-5p, hsa-miR-4763-5p, hsa-miR-4768-3p, hsa-miR-4773, hsa-miR-4775, hsa-miR-4786-5p, hsa-miR-4794, hsa-miR-4802-3p, hsa-miR-484, hsa-miR-491-3p, hsa-miR-497-3p, hsa-miR-5000-5p, hsa-miR-5010-5p, hsa-miR-5011-5p, hsa-miR-5089-3p, hsa-miR-5089-5p, hsa-miR-5093, hsa-miR-518a-5p, hsa-miR-5197-5p,
hsa-miR-520d-5p, hsa-miR-520f-3p, hsa-miR-522-3p, hsa-miR-524-5p, hsa-miR-527, hsa-miR-542-5p, hsa-miR-548at-5p, hsa-miR-548c-3p, hsa-miR-548e-5p, hsa-miR-548s, hsa-miR-5588-3p, hsa-miR-5698, hsa-miR-5700, hsa-miR-590-3p, hsa-miR-6079, hsa-miR-6089, hsa-miR-615-3p, hsa-miR-619-5p, hsa-miR-6504-3p, hsa-miR-6506-5p, hsa-miR-6510-5p, hsa-miR-6513-5p, hsa-miR-6514-3p, hsa-miR-660-5p, hsa-miR-664a-5p,
hsa-miR-665, hsa-miR-6715b-5p, hsa-miR-6727-3p, hsa-miR-6729-3p, hsa-miR-6736-3p, hsa-miR-6747-3p, hsa-miR-6757-3p, hsa-miR-6778-3p, hsa-miR-6779-5p, hsa-miR-6780a-5p, hsa-miR-6785-5p, hsa-miR-6788-5p, hsa-miR-6793-3p, hsa-miR-6795-5p, hsa-miR-6799-5p, hsa-miR-6804-3p, hsa-miR-6808-5p, hsa-miR-6811-3p, hsa-miR-6825-5p, hsa-miR-6826-3p, hsa-miR-6849-3p, hsa-miR-6864-3p, hsa-miR-6870-5p, hsa-miR-6883-5p, hsa-miR-6885-3p,
hsa-miR-6887-5p, hsa-miR-6893-5p, hsa-miR-7-1-3p, hsa-miR-7-5p, hsa-miR-7106-5p, hsa-miR-7111-5p, hsa-miR-7151-3p, hsa-miR-7154-3p, hsa-miR-744-5p, hsa-miR-769-5p, hsa-miR-7977, hsa-miR-8061, hsa-miR-877-3p, hsa-miR-877-5p, hsa-miR-887-5p, hsa-miR-892b, hsa-miR-9-5p, hsa-miR-921, hsa-miR-93-3p, hsa-miR-93-5p, hsa-miR-940, hsa-miR-942-3p, hsa-miR-96-5p
